auxotrophy (D-glucosamine)
Saccharomyces cerevisiae S288C, Saccharomyces Genome Database phenotype annotations

Parent terms: is a auxotrophy

Genes whose perturbation gives this phenotype (1):
- GFA1 (glutamine--fructose-6-phosphate transaminase (isomerizing) GFA1): unspecified, classical genetics PMID:1104590
